cellular response to sterol
Bos taurus, Gene Ontology annotations

Any process that results in a change in state or activity of a cell (in terms of movement, secretion, enzyme production, gene expression, etc.) as a result of a sterol stimulus.

Identifier: GO:0036315
Parent terms: is a response to sterol; is a cellular response to lipid; is a cellular response to oxygen-containing compound
Child terms with annotated genes: SREBP-SCAP complex retention in endoplasmic reticulum (2); cellular response to cholesterol (6)
Aspect: biological process
Evidence codes: IEA electronic annotation

Genes annotated directly (1):
- INSIG1 (insulin induced gene 1): involved in, IEA

Further genes annotated to more specific terms (7):
- NFE2L1 (NFE2 like bZIP transcription factor 1)
- PTCH1 (patched 1)
- INSIG2 (insulin induced gene 2)
- OSBPL7 (oxysterol binding protein like 7)
- LRP6 (LDL receptor related protein 6)
- GPLD1 (glycosylphosphatidylinositol specific phospholipase D1)
- SMO (smoothened, frizzled class receptor)
